BRF2 (BRF2 general transcription factor IIIB subunit)
Homo sapiens, ChEA3 tissue library, muscle

Content: genes co-expressed with the factor in samples of this tissue

Co-expressed genes (300):
MRPL20, MRPL40, LCMT1, POLR2I, PSMB6, MRPL14, CYSTM1, COMMD9, TOMM7, COX14, MRPS18A, NDUFC2, MRPL43, NDUFA7, TMEM186, NDUFB2, NAA38, MRPS17, COA3, MRPL44, FIS1, DNAJC19, MIF4GD, DHRS7B, MRPL24,
HIGD2A, SLC25A26, HMGCL, UQCRQ, MRPL33, UQCC5, EMC4, NDUFB4, TXN2, OSER1, MRPL21, MRPL45, NDUFC1, MRPL57, EMC3, NTMT1, EIF3K, TMEM11, PLAAT3, TTC1, FMC1, MRPS7, GPANK1, POLR2J, UQCR11,
MRPS33, SCNM1, BOLA3, LSM10, NDUFS4, COX17, HAX1, COX4I1, EIF4EBP3, SNRNP27, NDUFA2, UQCC2, ANAPC11, UQCR10, MLX, NDUFA13, MRPL53, NPRL2, USE1, TMEM126A, CISD1, MCEE, CHCHD1, MRPL27, BLOC1S1,
NDUFA12, FARS2, TIMM8B, DRG1, OXSM, MRPL11, SMUG1, HINT2, C1D, NDUFA6, GTPBP8, MRPS35, COA8, MICOS10, SNU13, PLGRKT, COX19, METTL22, PCGF1, MRM2, NDUFA3, MRPS10, MRPL1, KGD4, COX16,
PSMC2, RWDD1, LAMTOR5, NDUFAF4, SPATA24, PARK7, ATP5MJ, TIMM10, NDUFB6, ZCRB1, LIN7B, THAP1, NKAPL, MTRES1, PSMA7, TIMM21, CRADD, MICOS13, KRT10-AS1, SNRNP35, RP9, COA6, BABAM2, IMMP2L, PPID,
ATP5PF, CISD3, SELENOK, MALSU1, SDHAF4, RNF7, DNAJC12, MRPS18B, SDHD, PRKAG1, NDUFAF1, ATP5MK, CCDC25, NDUFB7, MED11, RWDD2B, WDR53, EBAG9, ATP5MC2, PSMB5, ELP6, TIMM23, COX6B1, NDUFB9, FBXO6,
SDHAF3, PHPT1, SLIRP, ZNF576, ELOB, NABP2, COPS4, METTL5, COX8A, POLR2F, TPRKB, HDDC2, COPS9, MED7, COQ3, MTIF3, DHPS, CDADC1, PEX12, CHCHD4, CIAO2B, CHMP2A, CGRRF1, ICAM3, UQCC3,
ATPAF2, MRPS16, CHCHD5, PTRHD1, MGST2, COX6C, BANF1, SMIM20, SDHAF2, NKIRAS1, MRPS18C, DCTN3, NDUFS8, EOLA1, ROMO1, NDUFB3, MRPS24, SNAPIN, UQCRB, TIMMDC1, NDUFS5, ATP5MG, MRPL51, C9orf78, COXFA4,
PAM16, PCMT1, ATP5MC1, PSMD4, SAMM50, EMC6, AMZ2P1, HIKESHI, TATDN3, ANAPC16, ALKBH1, TUSC2, BLVRA, ALKBH7, MYPOP, CAMTA1, LDAF1, EXOSC5, SLC25A38, TMEM242, RPP25L, GRPEL1, TRAPPC2L, ABRAXAS2, LYSET,
DEDD, AAMDC, RP11-80H18.3, C15orf61, POP7, SFXN4, GTF3C6, SMIM19, CEP20, UQCC6, LSM3, MRPL54, ISCU, ITGAE, ATP5ME, LAMTOR4, COPS5, ZC3HC1, ECHS1, ATP5PO, C19orf53, MRPL34, WDR83OS, NDUFAF3, ZNF32,
NDUFB10, MKKS, PIGH, SDHB, WBP4, SMDT1, EIF2B3, ZNF511, XTBD1, ALKBH3, BCL7B, DOK5, TSFM, MRPL48, PFDN1, ETFRF1, TMEM205, COMMD3, MDH2, NDUFAB1, MRPL39, IMMP1L, TOMM6, UFSP2, SURF1,
TECR, SAT2, ECI2, POLR3K, PDCL3, UBL4A, LIAS, NDUFB8, NDUFA11, NOSIP, EIF3G, MRM3, MRPL16, TIMM17A, RIDA, CCDC12, TMEM14B, RTN4IP1, GLRX2, NDUFB11, PET100, FUNDC2, ZNF524, NDUFA8, LYRM1
